GO term: pyridoxal 5'-phosphate salvage
Species: Gallus gallus
Database: Gene Ontology annotations
Description: Any process that generates pyridoxal 5'-phosphate, the active form of vitamin B6, from derivatives of it without de novo synthesis.
Identifier: GO:0009443
Synonyms: pyridoxal 5' phosphate salvage
Parent terms: is a pyridoxal 5'-phosphate biosynthetic process; is a metabolic compound salvage
Aspect: biological process
Evidence codes: IBA biological aspect of ancestor; IEA electronic annotation

Genes annotated directly (1):
- PDXK (pyridoxal (pyridoxine, vitamin B6) kinase): involved in, IEA; IBA
